Organism: Dictyostelium discoideum
Source: Gene Ontology annotations
Aspect: biological process
Evidence codes: IBA biological aspect of ancestor

Genes annotated directly (2):
- DDB_G0281877 (hypothetical protein): involved in, IBA
- nhe1 (Na-H exchanger): involved in, IBA

GO term: sodium ion import across plasma membrane
The directed movement of sodium ions from outside of a cell, across the plasma membrane and into the cytosol.
Identifier: GO:0098719
Synonyms: sodium import; sodium ion import into cell
Parent terms: is a sodium ion transmembrane transport; is a inorganic cation import across plasma membrane
